Organism: Homo sapiens
Source: Enrichr library Virus-Host PPI P-HIPSTer 2020
Set type: human proteins that interact, or are predicted to interact, with a virus or viral protein
Resource: http://phipster.org/

Genes (113):
DOCK1, BAG3, WASF1, DHX9, CSNK2A1, SMAD3, TRIM28, MSN, TRIB3, EGFR, FMNL1, ARRB2, KMT2B, CKS1B, MEX3C, VCAM1, SETDB1, ILF3, EIF2AK2, CCNT1, UBD, B2M, HSPA5, STMN4, CTNNB1,
SRPK2, IRS2, VCP, PDE4D, FASLG, HSP90AB1, CDK2, HSPA4, PTK2, GOLGA2, PML, CUL3, DIDO1, EVL, LILRB1, MRPL44, DYRK1B, YLPM1, FN1, RNF111, ARHGEF11, RAD23B, DAAM1, ELAVL1, ACAP1,
ITCH, LILRB2, STAU2, DIAPH1, UPF1, EP400, FNBP4, SQSTM1, RAPH1, BAG6, NCF1, PPP1R13L, SUMO2, PFAS, EP300, CD8A, PSMD4, PRKRA, VCPIP1, CUL1, NKRF, FBXO11, NPM1, EZR, CCNK,
DICER1, HSPA8, RERE, REPS1, ESR1, STAT1, VARS1, GNPNAT1, PIK3R1, CDK12, TARBP2, HTT, ARHGEF4, STAU1, APP, TARS1, RBM15, SRC, RPS3, CHAMP1, ADAR, TAB3, ENAH, HSP90AA1, STAT3,
SYNJ1, WAS, GRB2, BRD4, MAP3K4, IRS4, ATM, GSK3B, PEG10, ENO1, TP53, PALLD, DTX1

Gene list: Banna virus strain JKT-6423 vp12
